calcium-ion regulated exocytosis
Caenorhabditis elegans, Gene Ontology annotations

The release of intracellular molecules (e.g. hormones, matrix proteins) contained within a membrane-bounded vesicle by fusion of the vesicle with the plasma membrane of a cell, induced by a rise in cytosolic calcium-ion levels.

Identifier: GO:0017156
Synonyms: calcium ion-dependent exocytosis
Parent terms: is a regulated exocytosis
Child terms with annotated genes: calcium ion-regulated exocytosis of neurotransmitter (5); cortical granule exocytosis (6); dense core granule exocytosis (10)
Aspect: biological process
Evidence codes: IBA biological aspect of ancestor

Genes annotated directly (1):
- C56C10.9 (45 kDa calcium-binding protein): involved in, IBA

Further genes annotated to more specific terms (16):
unc-31, mat-1, ric-7, rab-6.1, rab-10, pkc-1, rbf-1, uncp-18, sep-1, rab-11.1, unc-13, syx-4, aex-6, ify-1, unc-18, rab-5
